Astyanax mexicanus: curated Gene Ontology annotations
Source: UniProt-GOA
Evidence codes: IDA direct assay; ISS sequence or structural similarity

apical plasma membrane (cellular component, GO:0016324)
- W5L5T7 (H(+)-transporting two-sector ATPase): located in, ISS

cell body (cellular component, GO:0044297)
- W5KQ47 (ACTC protein): located in, ISS (part of mesenchymal stem cell)
- W5K0Q7 (Actin alpha cardiac muscle 1): located in, ISS (part of mesenchymal stem cell)

cytoplasm (cellular component, GO:0005737)
- W5KQ47: located in, ISS (part of mesenchymal stem cell)
- HSP90a (Histidine kinase/HSP90-like ATPase domain-containing protein): located in, ISS (part of liver)
- W5LMY2 (Histidine kinase/HSP90-like ATPase domain-containing protein): located in, ISS
- W5LD15 (small monomeric GTPase): located in, ISS
- W5K0Q7: located in, ISS (part of mesenchymal stem cell)

extracellular region (cellular component, GO:0005576)
- W5LS99 (Histone H2A): located in, ISS

filopodium (cellular component, GO:0030175)
- W5KQ47: located in, ISS (part of mesenchymal stem cell)
- W5K0Q7: located in, ISS (part of mesenchymal stem cell)

lamellipodium (cellular component, GO:0030027)
- W5KQ47: located in, ISS (part of mesenchymal stem cell)
- W5K0Q7: located in, ISS (part of mesenchymal stem cell)

membrane (cellular component, GO:0016020)
- W5KXU8 (Guanine nucleotide-binding protein subunit alpha): located in, ISS (part of retina; part of pineal body)

nucleus (cellular component, GO:0005634)
- HSP90a: located in, ISS (part of liver)
- W5LMY2: located in, ISS

photoreceptor outer segment (cellular component, GO:0001750)
- W5KXU8: located in, ISS (part of retina)

plasma membrane (cellular component, GO:0005886)
- W5LD15: located in, ISS

membrane destabilizing activity (molecular function, GO:0140912)
- W5LS99: enables, ISS

G protein-coupled acetylcholine receptor signaling pathway (biological process, GO:0007213)
- W5KXU8: involved in, ISS (occurs in pinealocyte)

absorption of UV light (biological process, GO:0016039)
- W5KG21 (G-protein coupled receptors family 1 profile domain-containing protein): involved in, IDA PMID:11545071

absorption of visible light (biological process, GO:0016038)
- W5KG21: involved in, IDA PMID:11545071

defense response to Gram-positive bacterium (biological process, GO:0050830)
- W5LS99: involved in, ISS

entrainment of circadian clock (biological process, GO:0009649)
- W5KXU8: involved in, ISS (occurs in pinealocyte)

innate immune response (biological process, GO:0045087)
- W5LS99: involved in, ISS

mRNA stabilization (biological process, GO:0048255)
- W5KH04 (Glucagon / GIP / secretin / VIP family domain-containing protein): involved in, ISS
- W5K7U5 (Glucagon / GIP / secretin / VIP family domain-containing protein): involved in, ISS
- W5K7T0 (Glucagon / GIP / secretin / VIP family domain-containing protein): involved in, ISS

mesenchyme migration (biological process, GO:0090131)
- W5KQ47: involved in, ISS
- W5K0Q7: involved in, ISS

phototransduction, visible light (biological process, GO:0007603)
- W5KXU8: involved in, ISS (occurs in pinealocyte)

positive regulation of gene expression (biological process, GO:0010628)
- W5KQ47: involved in, ISS (has input UniProtKB:E1C3A6)
- W5K0Q7: involved in, ISS (has input UniProtKB:E1C3A6)

prolactin secretion (biological process, GO:0070459)
- W5KH04: involved in, ISS
- W5K7U5: involved in, ISS
- W5K7T0: involved in, ISS

response to antibiotic (biological process, GO:0046677)
- W5LMY2: involved in, ISS

response to cold (biological process, GO:0009409)
- W5LMY2: involved in, ISS

response to estrogen (biological process, GO:0043627)
- HSP90a: involved in, ISS (occurs in liver)

response to heat (biological process, GO:0009408)
- W5LMY2: involved in, ISS

skeletal muscle satellite cell migration (biological process, GO:1902766)
- W5JXH3 (Ras homolog family member C): involved in, ISS
- W5LAZ7 (Ras homolog gene family, member Aa): involved in, ISS

wound healing, spreading of cells (biological process, GO:0044319)
- W5JXH3: involved in, ISS
- W5LAZ7: involved in, ISS
